# negative regulation of hydrogen peroxide-mediated programmed cell death

Organism: Sus scrofa
Source: Gene Ontology annotations
Aspect: biological process
Evidence codes: IEA electronic annotation

Any process that stops, prevents or reduces the frequency, rate or extent of hydrogen peroxide-mediated programmed cell death.

Genes annotated directly (2):
- HGF (hepatocyte growth factor): involved in, IEA
- MET (MET proto-oncogene, receptor tyrosine kinase): involved in, IEA

Further genes annotated to more specific terms (2):
RACK1, PINK1

Identifier: GO:1901299
Synonyms: down regulation of hydrogen peroxide-mediated programmed cell death; down-regulation of hydrogen peroxide-mediated programmed cell death; downregulation of hydrogen peroxide-mediated programmed cell death
Parent terms: is a negative regulation of programmed cell death; is a regulation of hydrogen peroxide-mediated programmed cell death
Regulates: negatively regulates hydrogen peroxide-mediated programmed cell death
Child terms with annotated genes: negative regulation of intrinsic apoptotic signaling pathway in response to hydrogen peroxide (2)
